PMC3712200-584604.f1.pdf-59-CREB3L4 CREB3L4
Homo sapiens, Enrichr library Rummagene transcription factors

Study: PMC3712200
Set type: gene sets mined from supplementary tables of open-access papers
Resource: https://rummagene.com/

Genes (78):
- PDK4 (pyruvate dehydrogenase kinase 4)
- HS3ST1 (heparan sulfate-glucosamine 3-sulfotransferase 1)
- NIPSNAP3A (nipsnap homolog 3A)
- RHOBTB1 (Rho related BTB domain containing 1)
- MEGF8 (multiple EGF like domains 8)
- P2RY6 (pyrimidinergic receptor P2Y6)
- FAHD2B (fumarylacetoacetate hydrolase domain containing 2B)
- CAPN5 (calpain 5)
- OSBPL7 (oxysterol binding protein like 7)
- CNPY2 (canopy FGF signaling regulator 2)
- GALT (galactose-1-phosphate uridylyltransferase)
- LFNG (LFNG O-fucosylpeptide 3-beta-N-acetylglucosaminyltransferase)
- CDON (cell adhesion associated, oncogene regulated)
- AKR1C4 (aldo-keto reductase family 1 member C4)
- SPATA20 (spermatogenesis associated 20)
- MTUS1 (microtubule associated scaffold protein 1)
- CD44 (CD44 molecule (IN blood group))
- ACOT13 (acyl-CoA thioesterase 13)
- OSBPL1A (oxysterol binding protein like 1A)
- AMACR (alpha-methylacyl-CoA racemase)
- PYGB (glycogen phosphorylase B)
- RBBP7 (RB binding protein 7, chromatin remodeling factor)
- ZMYND8 (zinc finger MYND-type containing 8)
- ZNF395 (zinc finger protein 395)
- DPH5 (diphthamide biosynthesis 5)
- PHKB (phosphorylase kinase regulatory subunit beta)
- RSPH3 (radial spoke head 3)
- TWF2 (twinfilin actin binding protein 2)
- FECH (ferrochelatase)
- SLC67A1 (solute carrier family 67 member 1)
- LIMK1 (LIM domain kinase 1)
- AKR1C3 (aldo-keto reductase family 1 member C3)
- SNX7 (sorting nexin 7)
- FAM167A (family with sequence similarity 167 member A)
- DALRD3 (DALR anticodon binding domain containing 3)
- DDIT4L (DNA damage inducible transcript 4 like)
- RSAD1 (radical S-adenosyl methionine domain containing 1)
- ZNF18 (zinc finger protein 18)
- SRI (sorcin)
- MSH2 (mutS homolog 2)
- PEX6 (peroxisomal biogenesis factor 6)
- SQOR (sulfide quinone oxidoreductase)
- BRD3 (bromodomain containing 3)
- GARIN5A (golgi associated RAB2 interactor 5A)
- HEXIM1 (HEXIM P-TEFb complex subunit 1)
- MAML3 (mastermind like transcriptional coactivator 3)
- FAM81A (family with sequence similarity 81 member A)
- HEXIM2 (HEXIM P-TEFb complex subunit 2)
- GSDMD (gasdermin D)
- MRPS26 (mitochondrial ribosomal protein S26)
- STEAP3 (STEAP3 metalloreductase)
- FAHD2A (fumarylacetoacetate hydrolase domain containing 2A)
- LDAF1 (lipid droplet assembly factor 1)
- DYRK4 (dual specificity tyrosine phosphorylation regulated kinase 4)
- ENTREP3 (endosomal transmembrane epsin interactor 3)
- AKR1C1 (aldo-keto reductase family 1 member C1)
- KBTBD3 (kelch repeat and BTB domain containing 3)
- NIPSNAP3B (nipsnap homolog 3B)
- PWP2 (PWP2 small subunit processome component)
- FASTK (Fas activated serine/threonine kinase)
- ZNF483 (zinc finger protein 483)
- NXPE3 (neurexophilin and PC-esterase domain family member 3)
- PYROXD2 (pyridine nucleotide-disulphide oxidoreductase domain 2)
- LRRC73 (leucine rich repeat containing 73)
- MDP1 (magnesium dependent phosphatase 1)
- MYO19 (myosin XIX)
- TACC2 (transforming acidic coiled-coil containing protein 2)
- RBL2 (RB transcriptional corepressor like 2)
- ATG4C (autophagy related 4C cysteine peptidase)
- EIF2B3 (eukaryotic translation initiation factor 2B subunit gamma)
- DTWD2 (DTW motif tRNA-uridine aminocarboxypropyltransferase 2)
- IMPDH2 (inosine monophosphate dehydrogenase 2)
- AKR1C2 (aldo-keto reductase family 1 member C2)
- HAUS4 (HAUS augmin like complex subunit 4)
- NPHP1 (nephrocystin 1)
- DEPTOR (DEP domain containing MTOR interacting protein)
- ARHGAP44 (Rho GTPase activating protein 44)
- ATP7B (ATPase copper transporting beta)
